Organism: Caenorhabditis elegans
Source: Gene Ontology annotations
Aspect: biological process
Evidence codes: IMP mutant phenotype

Genes annotated directly (1):
- zyg-1 (putative serine/threonine-protein kinase zyg-1): involved in, IMP PMID:27689799

GO term: positive regulation of centrosome duplication
Any process that increases the frequency, rate or extent of centrosome duplication. Centrosome duplication is the replication of a centrosome, a structure comprised of a pair of centrioles and peri-centriolar material from which a microtubule spindle apparatus is organized.
Identifier: GO:0010825
Parent terms: is a regulation of centrosome duplication; is a positive regulation of cell cycle process
Regulates: positively regulates centrosome duplication
